microRNA set: Skin neoplasms
Species: Homo sapiens
Database: miEAA, MNDR precursor

microRNAs (22):
- hsa-mir-302a
- hsa-mir-600
- hsa-mir-545
- hsa-mir-641
- hsa-mir-662
- hsa-mir-611
- hsa-mir-769
- hsa-mir-627
- hsa-mir-635
- hsa-mir-589
- hsa-mir-619
- hsa-mir-1247
- hsa-mir-1236
- hsa-mir-654
- hsa-mir-935
- hsa-mir-1180
- hsa-mir-1287
- hsa-mir-302b
- hsa-mir-582
- hsa-mir-511
- hsa-mir-302d
- hsa-mir-302c
